Organism: Aspergillus nidulans FGSC A4
Source: Gene Ontology annotations
Aspect: biological process
Evidence codes: IBA biological aspect of ancestor; IEA electronic annotation

Genes annotated directly (5):
- cds1 (phosphatidate cytidylyltransferase): involved in, IBA
- ANIA_04992 (phospholipid:diacylglycerol acyltransferase): involved in, IEA
- ANIA_04208 (putative sterol o-acyltransferase (APE2)): involved in, IEA
- SCS3: involved in, IBA; IEA
- ANIA_00910 (phosphatidylserine decarboxylase 1): involved in, IEA

GO term: lipid droplet formation
A process that results in the assembly, arrangement of constituent parts of a lipid droplet.
Identifier: GO:0140042
Synonyms: adiposome formation; lipid body formation; lipid particle formation
Parent terms: is a lipid droplet organization; is a membraneless organelle assembly; part of lipid storage
